# Acetyl CoA acetyltransferase 2 deficiency

Organism: Homo sapiens
Source: Enrichr library Rare Diseases AutoRIF ARCHS4 Predictions
Set type: genes associated with a disease
Resource: https://amp.pharm.mssm.edu/geneshot/

Genes (200):
ARHGEF11, TMEM63B, OGFR, RBP4, CCR1, EHD1, LILRB4, CTSB, DRAM1, TYMP, TGOLN2, PLA2G7, PXDC1, MMP19, NR1H3, TPP1, RNASE1, LACTB, SLC16A3, IER3, SERPINF2, ITIH2, NPL, LAMP1, EPHX1,
SLC15A3, TF, PILRA, ABHD12, FAM20C, AMBP, FLVCR2, STAB1, IL13RA1, XXBAC-BPG116M5.17, TMEM127, ITIH3, ANG, APOC3, MMP9, SIGLEC1, A2M, GRINA, TICAM1, GNS, CD163, TOM1, MSC, UNC93B1, NPC2,
SRC, PAH, APOH, PLAUR, FOLR2, CD63, C4A, HS1BP3, FUCA1, VSIG4, FURIN, TMEM37, MAPKAPK2, HEXB, ORM2, METRNL, RAB7B, GPR84, CCR5, RRBP1, ACP2, C3, FGG, ABCD1, ACO1,
FCGRT, IFI30, CEBPB, RAB5C, SLC38A3, VTN, CTSD, NINJ1, FTL, PPIF, TSPAN4, TNIP1, TMEM51, F2, GLUD1, FGB, MGAT1, C1QC, SPHK1, ARHGEF10L, IGF2R, ASGR2, HNMT, INSIG1, PLEKHM2,
CERS2, CFB, ACSL4, CCRL2, SBNO2, RXRA, IL1RN, ALB, HPN, APOE, LHFPL2, HMOX1, BCL3, RNF19B, SLC39A14, ACADVL, SQOR, NR1H4, CYP27A1, SERPIND1, GJB1, TMBIM1, LGMN, APOC4-APOC2, F5,
SLC2A2, GLYCTK, PCK2, C2, NAGLU, CTSL, TNS3, PROC, TPCN1, POR, IFNGR2, TRIP10, F11, ICAM1, SQSTM1, ZC3H12A, GAA, MAT1A, FGL1, PEPD, GRN, SLC39A7, ALDH4A1, SMLR1, CTSA,
CHMP4B, NFKB2, SRXN1, TJP2, CPB2, SEPHS2, GM2A, FGA, LDHD, SELENOP, P4HB, NUCB1, ANPEP, SDF4, FPR3, MST1, SERPINA1, CTSH, SURF4, PRODH2, CTSZ, PC, AGT, C1QA, SNTB1,
ACP5, MAN2B1, ATRN, CSF1R, OSGIN1, SIRPA, ZDHHC5, SPSB1, PFKFB3, AMPD3, CD68, PLEKHO2, GK, ISY1-RAB43, CREG1, PSAP, CD14, CAPG, EMILIN2, RAB20, ACSL1, APOC1, SLCO2B1, EPOP, NECTIN2
